PMC6627634 F2
Homo sapiens, Enrichr library PFOCR Pathways 2023

Study: PMC6627634
Set type: genes read from a pathway figure of a published paper
Resource: https://pfocr.wikipathways.org/

Genes (9):
HMGB1, MALT1, SYK, IRF3, FADD, IRF7, MYD88, TLR4, NLRP3
